Set: hydrolase activity, hydrolyzing N-glycosyl compounds
Species: Homo sapiens
Database: Harmonizome dataset GO Molecular Function Annotations 2025
Description: Catalysis of the hydrolysis of any N-glycosyl bond. (Gene Ontology, GO_0016799)
Link: http://amigo.geneontology.org/amigo/term/GO:0016799
Set type: molecular function
Association: gene-molecular function associations from curated gene annotations
Measurement: association by literature curation

Genes (16):
- CD38 (CD38 molecule)
- DCTD (dCMP deaminase)
- DNPH1 (2'-deoxynucleoside 5'-phosphate N-hydrolase 1)
- MBD4 (methyl-CpG binding domain 4, DNA glycosylase)
- MPG (N-methylpurine DNA glycosylase)
- MUTYH (mutY DNA glycosylase)
- NEIL1 (nei like DNA glycosylase 1)
- NEIL2 (nei like DNA glycosylase 2)
- NEIL3 (nei like DNA glycosylase 3)
- NTHL1 (nth like DNA glycosylase 1)
- OARD1 (O-acyl-ADP-ribose deacylase 1)
- PGAP1 (post-GPI attachment to proteins inositol deacylase 1)
- RPS3 (ribosomal protein S3)
- SARM1 (sterile alpha and TIR motif containing 1)
- SMUG1 (single-strand-selective monofunctional uracil-DNA glycosylase 1)
- TDG (thymine DNA glycosylase)
